microRNA set: cellular response to hydrogen peroxide (GO:0070301)
Species: Rattus norvegicus
Database: miEAA, GO Annotations mature

microRNAs (2):
rno-miR-103-3p rno-miR-107-3p
